# hsa-miR-593

Organism: Homo sapiens
Source: Harmonizome dataset TargetScan Predicted Conserved microRNA Targets
Set type: microRNA
Association: target gene-microRNA associations predicted using conserved miRNA seed sequences
Measurement: association by computational motif search

microRNA 593. microRNAs (miRNAs) are short (20-24 nt) non-coding RNAs that are involved in post-transcriptional regulation of gene expression in multicellular organisms by affecting both the stability and translation of mRNAs. miRNAs are transcribed by RNA polymerase II as part of capped and polyadenylated primary transcripts (pri-miRNAs) that can be either protein-coding or non-coding. The primary transcript is cleaved by the Drosha ribonuclease III enzyme to produce an approximately 70-nt stem-loop precursor miRNA (pre-miRNA), which is further cleaved by the cytoplasmic Dicer ribonuclease to generate the mature miRNA and antisense miRNA star (miRNA*) products. The mature miRNA is incorporated into a RNA-induced silencing complex (RISC), which recognizes target mRNAs through imperfect base pairing with the miRNA and most commonly results in translational inhibition or destabilization of the target mRNA. The RefSeq represents the predicted microRNA stem-loop. [provided by RefSeq, Sep 2009] (NCBI Entrez Gene Database, 693178)

Genes (306):
MCC, ERP27, FOXC1, FOSL1, GCM2, LINC01205, BMPR2, MAP7D3, SUCLG1, PACS2, PTPN5, NUBP1, CD3G, ARCN1, MIOS, KCNIP1, TOR1AIP1, TTR, AKIRIN1, PITPNB, NFYB, TRIM3, ZFX, NTM, BHLHE22,
DSCAML1, GOT2, PCDH19, HDX, CAMTA1, STXBP5L, CCDC24, HK2, TMEM64, MEX3C, SIM2, SNAPC5, SHC4, TMEM231, SLC25A12, CCDC134, HS3ST4, KCNJ5-AS1, DDX54, CHD9, OTUD5, DTNA, MOCS1, DPP10, KDM5C,
HABP2, LMO4, DLG2, SP1, TCF7, SMIM21, ITGA5, PRRG3, ZNF608, DGKG, ELP5, LUC7L3, RCAN2, IGSF3, CCM2, TCF15, BPNT2, FIBIN, RORC, ENTPD7, SRPK1, HP1BP3, TSPAN14, KCNE5, CORO2B,
MTX3, STK4, ZEB2, SP4, ELOF1, ZMYND19, KLF3, UBTF, NR2C2, EGR4, VPS4A, GRID1, ESRRA, MAN2A2, FAM107B, PPP2R3A, CAPN15, ITPRIPL2, NTRK3, PDK2, SHISA7, POU4F1, ANGEL1, KAT6A, CNIH3,
MAN1A1, KIAA1217, EGR3, GLS, USP21, SLC38A1, ERBB2, OLFM3, SLC16A6, GPR88, SWT1, YPEL2, WIPI2, MUC22, RNF8, FOXO3, KLHL21, SEC14L3, SCUBE3, CREB3L1, MBD6, RAVER1, RRP7A, HAVCR2, TCF12,
GRIK3, KLHL24, TSPAN3, XRRA1, SEZ6L, DAGLA, ADAMTSL5, BCL9, FTO, EEF2K, SLC11A2, VAX2, MAP3K9, TRIM14, GRIPAP1, HRH1, DNAJB2, CLASP1, KIAA0232, FGF11, ENTREP2, MGA, CBX6, TP63, GOLPH3L,
CASK, INO80, POMGNT1, TIMM17A, TSFM, MAN1A2, NECTIN1, ID1, MBOAT1, FOXO4, SLC7A7, TMEM41B, KCNAB2, TXNL1, CEMIP, ZNF652, MGAT5B, PAK6, ARSJ, DOLPP1, CREB5, PAN3, SOBP, ST3GAL3, H1-0,
BCL2L2, CXCR5, APLNR, GPSM3, DLG4, MS4A2, LMX1B, MSL1, GGA3, TLN1, SLC28A3, SZRD1, SPTBN1, HAO1, SMG5, ELFN1, MAPKAPK2, SH2D4B, SLC35F5, CCL22, TBC1D15, ADAMTS17, HRH3, SMARCD1, PCDH7,
RAP1B, CTBP2, FRYL, BNC2, CNTNAP1, SFTA3, PALM2AKAP2, RBM20, FOXC2, AGAP3, RNF185, RASL10B, ADCYAP1R1, PDGFA, TNFSF14, GATA2, BEAN1, SPCS2, PPP4R4, RAB35, UBE2L3, MECP2, ILDR2, TNIK, EPHB3,
PPP1R9A, COL4A6, SPEF1, DOK6, RANBP17, ADGRL1, SF3B3, PRICKLE2, HPCAL4, SH2D1A, ARIH2, HARS2, ZNF609, APOBEC2, DELE1, FRS2, GIGYF2, SLC6A9, MAF, MEF2D, KLF12, DLG3, NKD1, ITGA10, FAM120C,
KLF1, UBN2, LHX6, RASGRP4, GRIN1, LSM8, NUAK1, CD79B, HIC2, BCR, STRN, FZD4, SPRYD4, TRIM54, RBFOX1, CELF3, ASH1L, CEP20, CCDC184, KRT80, TARDBP, ATP8B2, TLCD2, WDTC1, CAPN12,
KLHL31, ZFP91, CDC42EP3, SPOCK2, ALG9, IKZF4, LHFPL4, RBFOX2, EXOC5, RAB27B, NOL4L, ERG, CISH, ETS1, NDST1, SLC24A2, NXF1, SH3PXD2A, STX17, VANGL2, ADAT2, SRGAP3, SRCIN1, TNRC6B, SLC6A17,
CCDC6, MKLN1, LPIN2, RRP15, BAZ2A, CBX5

Link: http://www.targetscan.org/cgi-bin/targetscan/vert_70/targetscan.cgi?mirg=hsa-miR-593
